# RHO GTPases activate CIT

Organism: Rattus norvegicus
Source: Reactome, Enrichment Map gene sets
Note: members projected from human orthologs

Genes (7):
- Cit (citron rho-interacting serine/threonine kinase)
- Dlg4 (discs large MAGUK scaffold protein 4)
- Kif14 (kinesin family member 14)
- Prc1 (protein regulator of cytokinesis 1)
- Rac1 (Rac family small GTPase 1)
- Rhoa (ras homolog family member A)
- Rhob (ras homolog family member B)

Identifier: 10186549
